Gene set: Melanocytic lesions of CNS
Species: Homo sapiens
Database: Enrichr library Rare Diseases AutoRIF ARCHS4 Predictions
Set type: genes associated with a disease
Resource: https://amp.pharm.mssm.edu/geneshot/

Genes (200):
ABL1, ACTN4, AKT1, AKT1S1, ALYREF, ANAPC2, ANKRD52, AP1S1, AP3D1, APH1A, ATAD3A, ATN1, ATXN2L, BAG6, BCAR1, BLTP2, BTBD2, CAD, CALR, CAPN15, CAPNS1, CARM1, CCAR2, CCDC71, CDC42BPB,
CDK16, CDT1, CENPB, CEP170B, CHD4, CHERP, CHTF18, CIZ1, CLUH, CNOT3, CSNK1E, CTB-50L17.10, DAPK3, DAZAP1, DCAF15, DDX54, DHX37, DOT1L, DVL3, DYNC1H1, E2F1, EEF2, EIF3B, EIF4G1, EIF4H,
EP400, ERF, ETF1, FAM168B, FBXL19, FOXM1, FSCN1, FUS, GALNT2, GANAB, GATAD2A, GCN1, GIPC1, GNB1, GSK3A, GTF3C1, H2AX, HCFC1, HDGF, HIRA, HNRNPAB, HNRNPL, HNRNPU, HNRNPUL1, HUWE1,
ILF3, INCENP, INPPL1, INTS1, IQGAP3, IRAK1, IRF2BP1, KDM5C, KHSRP, KIFC1, KLF16, KPNB1, LARP1, LMNB1, LMNB2, LONP1, LRRC59, MAFG, MAP2K2, MAPKAPK2, MAZ, MBD3, MCM2, MCM4, MGAT4B,
MLLT1, MOGS, MTA1, MTA2, MYBBP1A, MYBL2, NACC1, NCAPD2, NCLN, NCOR2, NECTIN2, NELFB, NOP9, NSD2, NT5DC2, NUP153, NUP205, PES1, PHRF1, PIEZO1, PIP5K1A, PKM, PLCB3, POLD1, POLR2A,
PPP1R14B, PRKCSH, PRKDC, PRPF19, PRPF8, PRR12, PRRC2A, PRRC2B, PSMD3, PTBP1, PTMS, PTPA, PTPN11, RAB35, RAC3, RAD23B, RANGAP1, RAVER1, RCC2, RNF40, RPS2, RPTOR, SBF1, SCAF1, SCRIB,
SEC61A1, SENP3, SETD1A, SF3A2, SFPQ, SH3GL1, SLC4A2, SLC7A1, SMARCD1, SMG5, SMPD4, SPINDOC, SRCAP, SRRT, SSRP1, STRN4, SUPT6H, SYDE1, SZRD1, TAF15, TAOK2, TCF3, THOP1, TMEM250, TNPO2,
TRAF7, TRIM28, TRIP6, TRRAP, TTYH3, U2AF2, UBA1, UBE2E1, UBE2M, UBE2S, UBQLN4, UPF1, USP5, VARS1, WDR5, YBX1, ZBTB12, ZC3H7B, ZMYND19, ZNF282, ZNF598, ZNF664, ZNF768, ZNF777, ZNF787
